# IS5 iModulon

Organism: Escherichia coli K-12 MG1655
Source: iModulonDB, dataset modulome
Method: independent component analysis of an RNA expression compendium
Expression variance explained: 0.19%

Member genes:
- insH-1 (b0259): CP4-6 prophage; IS5 transposase and trans-activator [Replication, recombination and repair]
- insH-2 (b0552): DLP12 prophage; IS5 transposase and trans-activator [Replication, recombination and repair]
- insH-4 (b1331): IS5 transposase and trans-activator [Replication, recombination and repair]
- insH-8 (b2192): IS5 transposase and trans-activator [Replication, recombination and repair]
- insH-10 (b3218): IS5 transposase and trans-activator [Replication, recombination and repair]
- insH-11 (b3505): IS5 transposase and trans-activator [Replication, recombination and repair]
- insH21 (b4711): IS5 transposase and trans-activator [Replication, recombination and repair]

Function: IS5 transcripts
Category: Unknown
